# caveolin-mediated endocytosis

Organism: Sus scrofa
Source: Gene Ontology annotations
Aspect: biological process
Evidence codes: ISS sequence or structural similarity

An endocytosis process that begins when material is taken up into plasma membrane caveolae, which then pinch off to form endocytic caveolar carriers.

Genes annotated directly (1):
- MLC1 (modulator of VRAC current 1): involved in, ISS

Identifier: GO:0072584
Synonyms: caveolae-dependent endocytosis; caveolae-mediated endocytosis; caveolin-dependent endocytosis
Parent terms: is a endocytosis; is a vesicle-mediated transport
